absent adrenergic chromaffin cells
Mus musculus, Mouse Genome Informatics, Mammalian Phenotype annotations of single-gene genotypes

absence of the cells of the medulla of the adrenal gland that are innervated by the splanchnic nerve and that are responsible for epinephrine secretion

Identifier: MP:0000645
Synonyms: absence of adrenergic chromaffin cells; loss of adrenergic chromaffin cells
Parent terms: is a abnormal adrenergic chromaffin cell morphology

Genes whose perturbation gives this phenotype (2):
- Nr3c1 (nuclear receptor subfamily 3, group C, member 1): Nr3c1<tm1Gsc>/Nr3c1<tm1Gsc> PMID:7628695
- Erbb3 (erb-b2 receptor tyrosine kinase 3): Erbb3<tm1Gne>/Erbb3<tm1Gne> PMID:9362461; Erbb3<tm2Cbm>/Erbb3<tm2Cbm> PMID:9637684
